# copper ion import (GO:0015677)

Organism: Saccharomyces cerevisiae
Source: YeastEnrichr library GO Biological Process 2018
Set type: genes annotated to a Gene Ontology biological process

Genes (11):
CTR1, CTR2, CTR3, FET4, FRE1, FRE2, FRE3, FRE4, FRE5, FRE6, FRE7
